# SCLY

Organism: Homo sapiens
Source: miEAA, miRTarBase mature

microRNAs (3):
hsa-miR-193b-3p, hsa-miR-375-3p, hsa-miR-92a-3p
